# respiratory electron transport chain

Organism: Homo sapiens
Source: Harmonizome dataset GO Biological Process Annotations 2025
Set type: biological process
Association: gene-biological process associations from curated gene annotations
Measurement: association by literature curation

A process in which a series of electron carriers operate together to transfer electrons from donors such as NADH and FADH2 to any of several different terminal electron acceptors to generate a transmembrane electrochemical gradient. (Gene Ontology, GO_0022904)

Genes (11):
ETFA ETFB ETFDH ETFRF1 HCCS NDUFA5 PPARGC1A SDHA SDHB SLC25A51 UQCRFS1

Link: http://amigo.geneontology.org/amigo/term/GO:0022904
